# pulmonary fibrosis

Organism: Mus musculus
Source: Mouse Genome Informatics, Mammalian Phenotype annotations of single-gene genotypes

formation of fibrous tissue within the lung often resulting from inflammation or injury

Genes whose perturbation gives this phenotype (33):
- Ackr3 (atypical chemokine receptor 3): Ackr3<tm1Jgo>/Ackr3<+> PMID:18442043; Ackr3<tm1Jgo>/Ackr3<tm1Jgo> PMID:18442043
- Cd59a (CD59a antigen): Cd59a<tm1Bpm>/Cd59a<tm1Bpm> PMID:17429844
- Cish (cytokine inducible SH2-containing protein): Cish<tm1.2Cdon>/Cish<tm1.2Cdon> PMID:23727894
- Copa (coatomer protein complex subunit alpha): Copa<tm1.1Shum>/Copa<+> PMID:32198142
- Cox4i2 (cytochrome c oxidase subunit 4I2): Cox4i2<tm1Hutt>/Cox4i2<tm1Hutt> PMID:22730437
- Cpb2 (carboxypeptidase B2): Cpb2<tm1Mng>/Cpb2<tm1Mng> PMID:16565485
- Ctsk (cathepsin K): Ctsk<tm1Psa>/Ctsk<tm1Psa> PMID:15161653
- Cysltr2 (cysteinyl leukotriene receptor 2): Cysltr2<tm1Ykn>/Cysltr2<tm1Ykn> PMID:15328359
- Egr1 (early growth response 1): Egr1<tm1Jmi>/Egr1<tm1Jmi> PMID:19679873
- Entpd1 (ectonucleoside triphosphate diphosphohydrolase 1): Entpd1<tm1Rdr>/Entpd1<tm1Rdr> PMID:10470077
- Golga2 (golgin A2): Golga2<tm1(KOMP)Vlcg>/Golga2<tm1(KOMP)Vlcg> PMID:29128360
- Hck (Hck proto-oncogene, Src family tyrosine kinase): Hck<tm1Ern>/Hck<tm1Ern> PMID:12208875
- Id1 (inhibitor of DNA binding 1, HLH protein): Id1<tm1Zhu>/Id1<tm1Zhu> PMID:17717145
- Il13 (interleukin 13): Il13<tm1Anjm>/Il13<tm1Anjm> PMID:11070175
- Lyst (lysosomal trafficking regulator): Lyst<bg>/Lyst<bg> PMID:15743322
- Nfe2l2 (nuclear factor, erythroid derived 2, like 2): Nfe2l2<tm1Mym>/Nfe2l2<tm1Mym> PMID:15208274
- Pik3cb (phosphatidylinositol-4,5-bisphosphate 3-kinase catalytic subunit beta): Pik3cb<tm1.1Jdo>/Pik3cb<tm1.1Jdo> PMID:23706742
- Plg (plasminogen): Plg<tm1Dco>/Plg<tm1Dco> PMID:7586361
- Psen2 (presenilin 2): Psen2<tm1Bdes>/Psen2<tm1Bdes> PMID:10518543
- Rbm7 (RNA binding motif protein 7): Rbm7<em1Aki>/Rbm7<em1Aki> PMID:32187520
- Relb (Relb proto-oncogene, NFKB subunit): Relb<tm1Brv>/Relb<tm1Brv> PMID:7834753
- Rgs16 (regulator of G-protein signaling 16): Rgs16<tm1.1Drue>/Rgs16<tm1.1Drue> PMID:22593615
- Rxfp1 (relaxin/insulin-like family peptide receptor 1): Rxfp1<tm1Aia>/Rxfp1<tm1Aia> PMID:15256493
- Sftpd (surfactant associated protein D): Sftpd<tm1Jhf>/Sftpd<tm1Jhf> PMID:10801980
- Spta1 (spectrin alpha, erythrocytic 1): Spta1<sph-ha>/Spta1<sph-ha> PMID:8355480
- Tcra-J (T cell receptor alpha, joining region): Tcra-J<tm1Tgi>/Tcra-J<tm1Tgi> PMID:15100325
- Thy1 (thymus cell antigen 1, theta): Thy1<tm1Rjmo>/Thy1<tm1Rjmo> PMID:16049324
- Tomm5 (translocase of outer mitochondrial membrane 5): Tomm5<Gt(OST44663)Lex>/Tomm5<Gt(OST44663)Lex> PMID:22688586
- Trp53 (transformation related protein 53): Trp53<tm1.1Tldo>/Trp53<tm1.1Tldo> PMID:23770245
- Twsg1 (twisted gastrulation BMP signaling modulator 1): Twsg1<tm1Nosa>/Twsg1<tm1Nosa> PMID:12665593
- Usp38 (ubiquitin specific peptidase 38): Usp38<em1Cya>/Usp38<em1Cya> PMID:35238669
- Wwtr1 (WW domain containing transcription regulator 1): Wwtr1<tm1Hku>/Wwtr1<tm1Hku> PMID:19498055
- Zfp451 (zinc finger protein 451): Zfp451<em1Ssli>/Zfp451<em1Ssli> PMID:38600524

Further genes annotated to more specific terms (8):
Plau Cav1 Cftr Cxcr3 Upk1a Ptgs2 Plat Dkc1

Identifier: MP:0006050
Synonyms: lung fibrosis
Parent terms: is a abnormal lung morphology
Child terms with annotated genes: pulmonary interstitial fibrosis (9)
